microRNA set: TRPC3
Species: Homo sapiens
Database: miEAA, miRTarBase mature

microRNAs (32):
hsa-miR-877-3p, hsa-miR-454-3p, hsa-miR-19b-3p, hsa-miR-4671-3p, hsa-miR-196b-5p, hsa-miR-3666, hsa-miR-589-3p, hsa-miR-7159-3p, hsa-miR-6515-3p, hsa-miR-527, hsa-miR-7847-3p, hsa-miR-576-3p, hsa-miR-130a-3p, hsa-miR-4657, hsa-miR-221-3p, hsa-miR-548z, hsa-miR-130b-3p, hsa-miR-4482-3p, hsa-miR-301a-3p, hsa-miR-548d-3p, hsa-miR-5684, hsa-miR-518a-5p, hsa-miR-19a-3p, hsa-miR-4491, hsa-miR-4470,
hsa-miR-196a-5p, hsa-miR-4295, hsa-miR-548ac, hsa-miR-301b-3p, hsa-miR-548bb-3p, hsa-miR-4653-3p, hsa-miR-548h-3p
